Kinase: IRAK2 (interleukin 1 receptor associated kinase 2)
Species: Homo sapiens
Database: KEA3, STRING library
Content: functional partners from STRING

Associated proteins (1095):
A1BG-AS1, AASDH, ABI1, ABI2, ABI3, ACAP1, ACKR3, ACOD1, ACTB, ACTG1, ACTRT2, ADORA2B, ADPRHL1, AGO2, AGRN, AIF1, AIM2, AKT1, ALG1, ALG11, ALG1L1P, ALG1L2, ALG2, ALOX15, AMH,
AMIGO2, ANK1, ANKHD1, ANKMY2, ANKRD17, ANKRD42, ANKRD44, ANKS1B, APAF1, APC, APC2, APOA1, APOBR, APOE, ARAF, ARF1, ARF3, ARF4, ARF5, ARF6, ARHGAP32, ARHGAP35, ARHGAP5, ARHGEF18, ARL1,
ARL10, ARL11, ARL13B, ARL14, ARL15, ARL16, ARL17A, ARL17B, ARL3, ARL4A, ARL4C, ARL4D, ARL5A, ARL5B, ARL5C, ARL6, ARL8A, ARL8B, ARL9, ATAD2B, ATF3, ATF6, ATN1, ATP2B2, ATP2B4,
ATP6V1A, ATP7A, ATP7B, ATR, ATXN2, ATXN2L, AXIN1, AXIN2, AZI2, BAG3, BAHD1, BARD1, BCL10, BCL2A1, BCL3, BCL6, BDNF, BIRC2, BIRC3, BIRC6, BIRC8, BMP10, BMP15, BMP2, BMP3,
BMP4, BMP5, BMP6, BMP7, BMP8A, BMP8B, BOLA2, BOLA2B, BPTF, BRK1, BTK, BTRC, BUB1B-PAK6, C1QTNF1, CABP1, CACTIN, CAMKK1, CAMTA2, CAP1, CAP2, CARD10, CARD11, CARD14, CASK, CASKIN2,
CASP1, CASP2, CASP4, CASP5, CASP8, CBL, CBLB, CBLC, CCDC174, CCDC47, CCL2, CCL20, CCL22, CCL3, CCL5, CCL7, CCND1, CCNE1, CCR1, CCR10, CCR2, CCR5, CCR7, CCRL2, CD180,
CD274, CD300E, CD4, CD40, CD40LG, CD44, CD59, CD80, CD86, CDC34, CDC37, CDC42, CDK9, CDV3, CEBPB, CELA2B, CERS1, CETN1, CETN2, CETN3, CFH, CFL1, CFL2, CFLAR, CGAS,
CHKA, CHKB, CHUK, CLEC4E, CLEC5A, CLEC7A, CLIC1, CLIC2, CLIC3, CLIC4, CLIC5, CLIC6, CLIP4, COQ8A, CPLANE2, CPNE1, CPNE9, CRADD, CREB1, CREBBP, CRK, CRKL, CSF1, CSF2, CSF3,
CSNK1G2, CSNK2B, CTBP1, CTBP2, CTNNB1, CUL1, CXCL1, CXCL10, CXCL12, CXCL14, CXCL2, CXCL3, CXCL5, CXCL8, CXCR4, CYBB, CYLD, CYTIP, DDIT3, DDX3X, DDX41, DDX55, DEPDC5, DERL1, DERL2,
DERL3, DHX58, DIABLO, DICER1, DIRAS1, DIRAS2, DIRAS3, DLG3, DLG5, DMC1, DNAJC27, DNAJC3, DOK1, DOK2, DOK3, DOK4, DOK5, DOK6, DOK7, DROSHA, DSTN, DSTYK, DUSP1, DUSP12, DUSP16,
DUSP2, DUSP5, DVL1, DVL2, DVL3, ECI1, ECSIT, EDA2R, EFNA1, EFNA2, EFNA3, EFNA4, EFNA5, EFNB1, EFNB2, EFNB3, EGFLAM, EGFR, EGR1, EGR2, EIF2AK2, EIF2B1, EIF4E, ELF4, EMC3,
EP300, EPHX4, ERAS, ERLEC1, ETNK1, ETNK2, ETS1, EYS, F2R, FADD, FAM13C, FAM174C, FANCD2, FANCD2OS, FBL, FBLL1, FBXO32, FKBP10, FKBP11, FKBP14, FKBP15, FKBP1A, FKBP1B, FKBP1C, FKBP2,
FKBP3, FKBP4, FKBP5, FKBP6, FKBP7, FKBP8, FKBP9, FMN1, FMNL1, FN1, FOS, FOXJ2, FOXP3, FOXQ1, FRAT1, FRAT2, FRMPD2, FRS2, FRS3, GADD45B, GAK, GAPDH, GDF1, GDF10, GDF11,
GDF15, GDF2, GDF3, GDF5, GDF6, GDF7, GDF9, GEM, GHSR, GOPC, GPN2, GPN3, GPR3, GPT, GPT2, GRAP, GRAP2, GRAPL, GRB2, GRID2IP, GRIP1, GRIP2, GSTO1, GSTO2, GYS1,
GYS2, H3-7, HACE1, HELZ2, HGS, HIBCH, HMGB1, HRAS, HSP90AA1, HSP90AB1, HSP90B1, HSPA1A, HSPA5, HSPBP1, HSPG2, HTN3, HUNK, ICAM1, ICAM3, IFIH1, IFIT1, IFIT2, IFIT3, IFIT5, IFITM1,
IFITM2, IFITM3, IFNA1, IFNA17, IFNA2, IFNA21, IFNAR1, IFNB1, IFNG, IFNGR1, IFNGR2, IFNL1, IGDCC3, IGF1, IGF2, IGHV3-11, IGHV3-15, IGHV3-43D, IGHV4-38-2, IGLL5, IKBKB, IKBKE, IKBKG, IL10, IL12RB1,
IL15RA, IL16, IL17A, IL18, IL1A, IL1B, IL1R1, IL1R2, IL1RAP, IL1RAPL2, IL1RN, IL2, IL33, IL36A, IL36B, IL36G, IL36RN, IL37, IL38, IL6, ILKAP, INHA, INHBA, INHBB, INHBC,
INHBE, INPP5B, INPP5D, INPP5E, INPP5J, INPP5K, INPPL1, INS, INS-IGF2, IQCB1, IQSEC1, IRAK1, IRAK1BP1, IRAK3, IRAK4, IRF1, IRF2, IRF3, IRF4, IRF5, IRF7, IRF8, IRF9, IRS1, IRS2,
IRS4, ISG15, ITGAM, ITGAX, ITPKB, ITPKC, ITSN1, ITSN2, JAK2, JUN, KDM6A, KDM6B, KIAA1614, KIF13A, KIF13B, KIF16B, KIF18A, KIF5A, KIF5B, KIF5C, KMT2B, KRAS, LEFTY1, LEFTY2, LILRA4,
LNX1, LNX2, LONRF2, LRGUK, LRIT1, LRIT3, LRRK2, LTBR, LY86, LY96, MAGI3, MALT1, MAP2K1, MAP2K2, MAP2K3, MAP2K4, MAP2K5, MAP2K6, MAP2K7, MAP3K1, MAP3K14, MAP3K15, MAP3K3, MAP3K5, MAP3K6,
MAP3K7, MAP3K8, MAP4K4, MAPK1, MAPK11, MAPK12, MAPK13, MAPK14, MAPK15, MAPK3, MAPK4, MAPK6, MAPK7, MAPK8, MAPK8IP3, MAPK9, MAST1, MAT1A, MAT2A, MAVS, MBOAT1, MBOAT2, MEF2C, MEFV, MELK,
MGLL, MIB1, MIB2, MKKS, MLNR, MON2, MPDZ, MPHOSPH8, MRAS, MRPL16, MSTN, MTOR, MX1, MYB, MYC, MYD88, MYO9A, MYO9B, MYSM1, N4BP2L2, NAA25, NBR1, NCK1, NCK2, NDUFA6,
NDUFAB1, NEURL1, NEURL1B, NEURL3, NFIL3, NFKB1, NFKB2, NFKBIA, NFKBIB, NFKBID, NFKBIE, NFKBIL1, NFKBIZ, NGF, NGFR, NHERF1, NHERF2, NHERF4, NIM1K, NLRC3, NLRC4, NLRP1, NLRP11, NLRP3, NLRP4,
NME8, NOD1, NOD2, NODAL, NOTCH1, NR2C2, NRAS, NTF3, NTF4, NUDT12, NUMB, NUMBL, OAS1, OAS2, OAS3, OASL, OCRL, OR4D10, OS9, OTUD5, P4HA3, PAG1, PAK1, PAK2, PAK3,
PAK4, PAK5, PAQR3, PARD3, PARD3B, PARD6A, PARD6B, PARD6G, PASK, PATJ, PDCD2L, PDCD4, PDP1, PDP2, PDPK1, PDZD11, PDZD2, PDZD7, PDZK1, PDZRN3, PDZRN4, PELI1, PELI2, PELI3, PFN1,
PFN2, PFN4, PGLYRP1, PHF20, PHLPP2, PI4KA, PI4KB, PIDD1, PIGA, PIK3C3, PIK3CD, PIK3R3, PIM1, PIM2, PIM3, PIN1, PKLR, PKM, PKMYT1, PLA2G4A, PLA2G4C, PLCB1, PLCB2, PLCB3, PLCB4,
PLCD1, PLCD3, PLCD4, PLCE1, PLCG1, PLCG2, PLCH1, PLCH2, PLCL1, PLCL2, PLCZ1, PNMT, POTEF, PP2D1, PPARA, PPEF1, PPEF2, PPM1A, PPM1B, PPM1D, PPM1E, PPM1F, PPM1G, PPM1K, PPM1L,
PPM1N, PPP1CA, PPP1CB, PPP1CC, PPP2CA, PPP2CB, PPP2R5A, PPP2R5B, PPP2R5C, PPP2R5D, PPP2R5E, PPP3CA, PPP3CB, PPP3CC, PPP4C, PPP5C, PPP5D1P, PPP6C, PPTC7, PRKAA1, PRKAA2, PRKAR1B, PRKCD, PRKCE, PRKCQ,
PRKDC, PRKG2, PRKRA, PRRT2, PRRT3, PSEN1, PSMA2, PTEN, PTGS2, PTPN1, PTPN11, PTPN12, PTPN13, PTPN14, PTPN18, PTPN2, PTPN20, PTPN21, PTPN22, PTPN23, PTPN3, PTPN4, PTPN5, PTPN6, PTPN7,
PTPN9, PTPRA, PTPRB, PTPRC, PTPRD, PTPRE, PTPRF, PTPRG, PTPRH, PTPRJ, PTPRK, PTPRM, PTPRN, PTPRN2, PTPRO, PTPRQ, PTPRR, PTPRS, PTPRT, PTPRU, PTPRZ1, PUS7L, PYCARD, RAB11A, RAB11B,
RAB12, RAB14, RAB25, RAB2A, RAB2B, RAB39A, RAB39B, RAB42, RAB4A, RAB4B, RABGEF1, RABL2A, RABL2B, RAC1, RAC2, RAC3, RACGAP1, RAD51, RAD51B, RAD51C, RAD51D, RAG1, RALA, RALB, RAP1A,
RAP1B, RAP2A, RAP2B, RAP2C, RASD1, RASD2, RASGRP1, RASGRP3, RASL10A, RASL10B, RASL11A, RASL11B, RASL12, RBBP4, RBM15, RBM15B, RBPJ, RCSD1, REL, RELA, RELB, REM1, REM2, RERG, RERGL,
RESP18, RFC4, RGS1, RGS10, RGS11, RGS12, RGS13, RGS14, RGS16, RGS17, RGS18, RGS19, RGS2, RGS20, RGS21, RGS3, RGS4, RGS5, RGS6, RGS7, RGS8, RGS9, RHBDL3, RHEB, RHEBL1,
RHOA, RHOB, RHOBTB1, RHOBTB2, RHOBTB3, RHOC, RHOD, RHOF, RHOG, RHOH, RHOJ, RHOQ, RHOT1, RHOT2, RHOU, RHOV, RHPN2, RIGI, RIPK1, RIPK2, RIPK3, RIPK4, RIT1, RIT2, RNASEL,
RND1, RND2, RND3, RNF138, RNF145, RNF151, RNF41, RNF7, ROCK1, RPL10, RPL10L, RPS27A, RPTOR, RPUSD3, RRAD, RRAS, RRAS2, RSAD2, SAAL1, SAMD5, SAMSN1, SARM1, SASH1, SASH3, SEC13,
SEC61B, SESN2, SESTD1, SFN, SGK3, SGPL1, SH2D1A, SH2D1B, SHANK1, SHANK2, SHC1, SHC2, SHC3, SHC4, SIGIRR, SIL1, SIN3A, SIN3B, SKP1, SLC11A1, SLC11A2, SLC35B2, SLF1, SMAD1, SMAD2,
SMAD4, SMAD5, SMARCC1, SMARCC2, SMDT1, SMG1, SMURF1, SMURF2, SNRNP200, SOCS1, SOCS3, SP8, SP9, SPG7, SPI1, SPNS3, SPP1, SRF, SRSF1, STAT1, STAT2, STAT3, STAT4, STAT5A, STAT5B,
STAT6, STK11, STK26, STK40, STRN, STRN3, STRN4, STT3A, SUGT1, SUV39H1, SUV39H2, SVEP1, SYK, SYN2, SYNJ1, SYNJ2, SYNJ2BP, TAB1, TAB2, TAB3, TAF7, TAF7L, TAMALIN, TANK, TARDBP,
TATDN2, TBCE, TBK1, TBKBP1, TERT, TGFB1, TGFB2, TGFB3, TH, THRB, TICAM1, TICAM2, TIFA, TIRAP, TLR1, TLR10, TLR2, TLR3, TLR4, TLR5, TLR6, TLR7, TLR8, TLR9, TMED4,
TNF, TNFAIP2, TNFAIP3, TNFAIP6, TNFRSF13B, TNFRSF1A, TNFRSF1B, TNFSF10, TNFSF11, TNFSF14, TNFSF15, TNFSF9, TNIP1, TNIP2, TNS1, TOLLIP, TONSL, TP53RK, TRADD, TRAF1, TRAF2, TRAF3, TRAF4, TRAF5, TRAF6,
TRAF7, TRAIP, TRAP1, TRIB1, TRIB2, TRIB3, TRIM23, TRIM25, TRIM36, TRIM38, TRIM45, TRRAP, TSPAN12, TSSK1B, TSSK2, TSSK3, TSSK4, TSSK6, TTC23, TUBA4A, TUBE1, UACA, UAP1, UAP1L1, UBA52,
UBB, UBC, UBE2A, UBE2B, UBE2C, UBE2D1, UBE2D2, UBE2D3, UBE2D4, UBE2E1, UBE2E2, UBE2E3, UBE2G1, UBE2I, UBE2J1, UBE2K, UBE2L3, UBE2L6, UBE2N, UBE2O, UBE2Q2, UBE2R2, UBE2S, UBE2T, UBE2U,
UBE2V1, UBE2V2, UBE2W, UBE2Z, UBE3C, UGP2, ULK1, UNC93B1, USH1C, USP18, USP32, USP4, VAV1, VAV2, VAV3, VCAM1, VEGFA, VPREB1, VPS35, VSIG10, WAS, WASL, WDR64, WHRN, XIAP,
XRCC3, YTHDF1, YTHDF2, YWHAB, YWHAE, YWHAG, YWHAH, YWHAQ, YWHAZ, ZBTB5, ZC3H12A, ZC3H12C, ZC3HC1, ZFYVE1, ZFYVE19, ZNF432, ZNF488, ZNF622, ZNF675, ZNF852
